De novo thrombotic microangiopathy after kidney transplantation ORPHA:244275
Homo sapiens, Enrichr library Orphanet Augmented 2021

Set type: genes associated with a disease
Resource: http://www.orphadata.org/

Genes (100):
- A2M (alpha-2-macroglobulin)
- AADAC (arylacetamide deacetylase)
- ABCA8 (ATP binding cassette subfamily A member 8)
- ABI3BP (ABI family member 3 binding protein)
- ACSM5 (acyl-CoA synthetase medium chain family member 5)
- ADGRF5 (adhesion G protein-coupled receptor F5)
- ADGRL4 (adhesion G protein-coupled receptor L4)
- ADH1A (alcohol dehydrogenase 1A (class I), alpha polypeptide)
- ADH1B (alcohol dehydrogenase 1B (class I), beta polypeptide)
- ADH1C (alcohol dehydrogenase 1C (class I), gamma polypeptide)
- AKR1C1 (aldo-keto reductase family 1 member C1)
- AKR1C2 (aldo-keto reductase family 1 member C2)
- AKR1C3 (aldo-keto reductase family 1 member C3)
- ALDH1A1 (aldehyde dehydrogenase 1 family member A1)
- ANGPTL1 (angiopoietin like 1)
- APOL1 (apolipoprotein L1)
- AQP1 (aquaporin 1 (Colton blood group))
- ASPN (asporin)
- BGN (biglycan)
- BHMT2 (betaine--homocysteine S-methyltransferase 2)
- C1QTNF5 (C1q and TNF related 5)
- C1R (complement C1r)
- C1S (complement C1s)
- C3 (complement C3)
- C4A (complement C4A (Chido/Rodgers blood group))
- C4B (complement C4B (Chido/Rodgers blood group))
- C6 (complement C6)
- C7 (complement C7)
- CCDC80 (coiled-coil domain containing 80)
- CCL14 (C-C motif chemokine ligand 14)
- CCL21 (C-C motif chemokine ligand 21)
- CCN4 (cellular communication network factor 4)
- CD34 (CD34 molecule)
- CDH5 (cadherin 5)
- CFB (complement factor B)
- CFH (complement factor H)
- CFI (complement factor I)
- CLEC14A (C-type lectin domain containing 14A)
- COL1A2 (collagen type I alpha 2 chain)
- COL3A1 (collagen type III alpha 1 chain)
- CP (ceruloplasmin)
- CYBRD1 (cytochrome b reductase 1)
- DCN (decorin)
- DEPP1 (DEPP autophagy regulator 1)
- DPT (dermatopontin)
- ECM2 (extracellular matrix protein 2)
- EPAS1 (endothelial PAS domain protein 1)
- FAM114A1 (family with sequence similarity 114 member A1)
- FAP (fibroblast activation protein alpha)
- FILIP1L (filamin A interacting protein 1 like)
- FMO2 (flavin containing dimethylaniline monoxygenase 2)
- FMO3 (flavin containing dimethylaniline monoxygenase 3)
- FMOD (fibromodulin)
- GABRE (gamma-aminobutyric acid type A receptor subunit epsilon)
- GGT5 (gamma-glutamyltransferase 5)
- GIPC2 (GIPC PDZ domain containing family member 2)
- HSD11B1 (hydroxysteroid 11-beta dehydrogenase 1)
- IGFBP7 (insulin like growth factor binding protein 7)
- IL1R1 (interleukin 1 receptor type 1)
- IL33 (interleukin 33)
- IL6ST (interleukin 6 cytokine family signal transducer)
- ISLR (immunoglobulin superfamily containing leucine rich repeat)
- ITGA1 (integrin subunit alpha 1)
- LAMA4 (laminin subunit alpha 4)
- LUM (lumican)
- LYVE1 (lymphatic vessel endothelial hyaluronan receptor 1)
- MGP (matrix Gla protein)
- MXRA5 (matrix remodeling associated 5)
- MYLK (myosin light chain kinase)
- NNMT (nicotinamide N-methyltransferase)
- NTN4 (netrin 4)
- OSMR (oncostatin M receptor)
- PALMD (palmdelphin)
- PLA2R1 (phospholipase A2 receptor 1)
- PLSCR4 (phospholipid scramblase 4)
- PODN (podocan)
- POSTN (periostin)
- PROS1 (protein S)
- PTPRB (protein tyrosine phosphatase receptor type B)
- PTPRM (protein tyrosine phosphatase receptor type M)
- RARRES1 (retinoic acid receptor responder 1)
- RASSF9 (Ras association domain family member 9)
- RHOJ (ras homolog family member J)
- RNASE4 (ribonuclease A family member 4)
- ROBO4 (roundabout guidance receptor 4)
- SEC16B (SEC16 homolog B, endoplasmic reticulum export factor)
- SELENOP (selenoprotein P)
- SERPINA3 (serpin family A member 3)
- SLCO2B1 (solute carrier organic anion transporter family member 2B1)
- SPARCL1 (SPARC like 1)
- SRPX2 (sushi repeat containing protein X-linked 2)
- SVEP1 (sushi, von Willebrand factor type A, EGF and pentraxin domain containing 1)
- SYNPO (synaptopodin)
- TCIM (transcriptional and immune response regulator)
- TGM2 (transglutaminase 2)
- TLR3 (toll like receptor 3)
- TM4SF1 (transmembrane 4 L six family member 1)
- TNS1 (tensin 1)
- TNS2 (tensin 2)
- VCAM1 (vascular cell adhesion molecule 1)
